Organism: Homo sapiens
Source: miEAA, miRTarBase mature

microRNAs (12):
- hsa-miR-205-3p
- hsa-miR-2117
- hsa-miR-26b-3p
- hsa-miR-3163
- hsa-miR-4273
- hsa-miR-520d-5p
- hsa-miR-524-5p
- hsa-miR-548c-3p
- hsa-miR-6729-3p
- hsa-miR-6758-3p
- hsa-miR-7156-5p
- hsa-miR-8080

microRNA set: CACNG2
